Organism: Gallus gallus
Source: Gene Ontology annotations
Aspect: cellular component
Further genes annotated only to more specific terms: 1258
Evidence codes: IBA biological aspect of ancestor; IDA direct assay; IEA electronic annotation; ISS sequence or structural similarity; TAS traceable author statement

Genes annotated directly (12):
- ANXA2 (annexin A2): located in, IDA PMID:10956650; TAS PMID:10956650; TAS PMID:11696438; IEA
- ANXA5 (annexin A5): located in, TAS PMID:11696438; IEA
- ANXA6 (annexin A6): located in, TAS PMID:11696438; IEA
- CACFD1 (calcium channel flower domain containing 1): is active in, IEA
- COMT (catechol-O-methyltransferase): is active in, IEA
- DCTN2 (dynactin subunit 2): located in, IEA; ISS
- DPP7 (dipeptidyl peptidase 7): is active in, IBA | part of, IEA
- HAS2 (hyaluronan synthase 2): located in, IEA; ISS
- OPN1LW (opsin 1 (cone pigments), long-wave-sensitive (color blindness, protan)): located in, IDA (part of retinal cone cell) PMID:2201661
- OVAL (ovalbumin (SERPINB14)): located in, IDA PMID:6930851
- SNAP25 (synaptosome associated protein 25): colocalizes with, IEA
- SYBU (syntabulin): colocalizes with, IEA

Genes annotated directly: located in, IEA (54):
- PIK3C2A (phosphatidylinositol-4-phosphate 3-kinase catalytic subunit type 2 alpha)
- ALS2 (alsin Rho guanine nucleotide exchange factor ALS2)
- VTI1B
- STX10 (syntaxin 10)
- CD63 (CD63 molecule)
- RAB7L1 (RAB7, member RAS oncogene family-like 1)
- SNX1 (sorting nexin 1)
- KIF5B (kinesin family member 5B)
- RAB38 (RAB38, member RAS oncogene family)
- KIF9 (kinesin family member 9)
- SYT4 (synaptotagmin 4)
- LGR6 (leucine rich repeat containing G protein-coupled receptor 6)
- STX8 (syntaxin 8)
- RIN3 (Ras and Rab interactor 3)
- ATP13A2 (ATPase 13A2)
- PICALML (phosphatidylinositol binding clathrin assembly protein like)
- PICALM (phosphatidylinositol binding clathrin assembly protein)
- ANXA13 (annexin A13)
- ANXA7 (annexin A7)
- LZTS2 (leucine zipper tumor suppressor 2)
- CALM1 (calmodulin 1)
- ANXA10 (annexin A10)
- SYT11 (synaptotagmin 11)
- ARHGEF2 (Rho/Rac guanine nucleotide exchange factor 2)
- TSPAN4 (tetraspanin 4)
- TRAPPC4 (trafficking protein particle complex 4)
- APPL2 (adaptor protein, phosphotyrosine interacting with PH domain and leucine zipper 2)
- WDFY2 (WD repeat and FYVE domain containing 2)
- ANXA11 (annexin A11)
- ANXA4 (annexin A4)
- MVB12B (multivesicular body subunit 12B)
- TSPAN1 (tetraspanin 1)
- LAMP1 (lysosomal associated membrane protein 1)
- RAB34 (RAB34, member RAS oncogene family)
- NPC1 (NPC intracellular cholesterol transporter 1)
- RAB3C (RAB3C, member RAS oncogene family)
- PRKCZ (protein kinase C zeta)
- RAB11A (RAB11A, member RAS oncogene family)
- SYT8 (synaptotagmin 8)
- DYNC1I1 (dynein cytoplasmic 1 intermediate chain 1)
- ANXA1 (annexin A1)
- DYNC1I2 (dynein cytoplasmic 1 intermediate chain 2)
- SLC1A2 (solute carrier family 1 member 2)
- ANXA8L1 (annexin A8-like 1)
- CLEC16A (C-type lectin domain family 16 member A)
- VPS26A (VPS26, retromer complex component A)
- WDR54 (WD repeat domain 54)
- SLC1A1 (solute carrier family 1 member 1)
- RAB32 (RAB32, member RAS oncogene family)
- SLC30A7 (solute carrier family 30 member 7)
- RABGEF1 (RAB guanine nucleotide exchange factor 1)
- RAB39B (RAB39B, member RAS oncogene family)
- CD81 (CD81 molecule)
- SLC24A4 (solute carrier family 24 member 4)

Genes annotated directly: is active in, IBA (7):
SLC34A1, SLC34A2, GBGT1, DNAJC6, YKT6, R4GLT1, CST3

Genes annotated directly: is active in, IBA | located in, IEA (4):
- CD2AP (CD2 associated protein)
- GAK (cyclin G associated kinase)
- GIGYF2 (GRB10 interacting GYF protein 2)
- PLA2G4F (phospholipase A2 group IVF)

GO term: vesicle
Any small, fluid-filled, spherical organelle enclosed by membrane.
Identifier: GO:0031982
Parent terms: is a membrane-bounded organelle
Child terms with annotated genes: vesicle membrane (629); vesicle lumen (13); intracellular vesicle (1263); extracellular vesicle (72)
